Organism: Saccharomyces cerevisiae S288C
Source: Gene Ontology annotations
Aspect: molecular function
Evidence codes: IBA biological aspect of ancestor; IEA electronic annotation; IMP mutant phenotype

Genes annotated directly (5):
- ECM27 (Ecm27p): enables, IBA
- MMT1 (Mmt1p): enables, IEA; IBA
- MMT2 (Mmt2p): enables, IEA; IBA
- QDR2: enables, IMP PMID:23106982
- YCX1 (Ycx1p): enables, IBA

Genes annotated directly: enables, IEA (13):
YKE4, ZRT3, KHA1, ZRC1, ZRT2, TRK2, ZRT1, COT1, VCX1, MSC2, ATX2, TRK1, VNX1

Further genes annotated to more specific terms (149):
AI2, AI3, AI4, AI5_ALPHA, ALR1, ALR2, ATP1, ATP14, ATP15, ATP16, ATP17, ATP18, ATP19, ATP2, ATP20, ATP3, ATP4, ATP5, ATP6, ATP7, ATP8, BPT1, BXI1, CCC1, CCC2,
CCH1, CIN10, COB, COR1, COX1, COX12, COX13, COX2, COX3, COX4, COX5A, COX5B, COX6, COX7, COX8, COX9, CSC1, CSG2, CTR1, CTR2, CTR3, CYT1, DAL4, ENA1, ENA2,
ENA5, FET3, FET4, FTH1, FTR1, FUI1, FUR4, GAL2, GDT1, GEX2, HXT1, HXT10, HXT11, HXT13, HXT14, HXT15, HXT16, HXT17, HXT2, HXT3, HXT4, HXT5, HXT6, HXT7, HXT8,
HXT9, ITR1, ITR2, JEN1, KCH1, MAL11, MAL31, MFM1, MID1, MME1, MNR2, MPH2, MPH3, MRS2, MRS3, MRS4, NHA1, NHX1, OLI1, PCA1, PFK1, PFK2, PHM7, PHO84, PHO89,
PIC2, PMA1, PMA2, PMC1, PMR1, PRM6, QCR10, QCR2, QCR6, QCR7, QCR8, QCR9, RGT2, RIP1, RSN1, SMF1, SMF2, SMF3, SNF3, SPO75, STL1, STV1, TIM11, TOK1, UGA4,
VHC1, VMA1, VMA10, VMA11, VMA13, VMA16, VMA2, VMA3, VMA4, VMA5, VMA6, VMA7, VMA8, VMA9, VOA1, VPH1, YCF1, YDL199C, YFL040W, YOR1, YPK9, YPR170W-B, YVC1, ZRG17

GO term: monoatomic cation transmembrane transporter activity
Enables the transfer of cation from one side of a membrane to the other.
Identifier: GO:0008324
Synonyms: transmembrane cation transporter activity
Parent terms: is a monoatomic ion transmembrane transporter activity
Child terms with annotated genes: monoatomic cation channel activity (27); proton transmembrane transporter activity (105); solute:monoatomic cation symporter activity (38); ATPase-coupled monoatomic cation transmembrane transporter activity (34); metal ion transmembrane transporter activity (58)
